PMC8903835-elife-71094-supp1.xlsx-DE Genes DOWN-Symbol
Homo sapiens, Enrichr library Rummagene signatures

Study: PMC8903835
Set type: gene sets mined from supplementary tables of open-access papers
Resource: https://rummagene.com/

Labelled down (100):
- GGTA1 (glycoprotein alpha-galactosyltransferase 1 (inactive))
- CXCL10 (C-X-C motif chemokine ligand 10)
- PPBP (pro-platelet basic protein)
- C1QA (complement C1q A chain)
- RIPOR2 (RHO family interacting cell polarization regulator 2)
- S100A8 (S100 calcium binding protein A8)
- GBP3 (guanylate binding protein 3)
- ALPK2 (alpha kinase 2)
- GBP2 (guanylate binding protein 2)
- TNNT2 (troponin T2, cardiac type)
- HBG2 (hemoglobin subunit gamma 2)
- SDCBP2 (syndecan binding protein 2)
- CCL4L1 (C-C motif chemokine ligand 4 like 1)
- XAF1 (XIAP associated factor 1)
- FOLR3 (folate receptor gamma)
- CH25H (cholesterol 25-hydroxylase)
- PDGFB (platelet derived growth factor subunit B)
- OLFM4 (olfactomedin 4)
- IL36RN (interleukin 36 receptor antagonist)
- IL33R (interleukin 33 receptor)
- IGFBP4 (insulin like growth factor binding protein 4)
- MMP3 (matrix metallopeptidase 3)
- MMP10 (matrix metallopeptidase 10)
- PTX3 (pentraxin 3)
- ACTC1 (actin alpha cardiac muscle 1)
- DNER (delta/notch like EGF repeat containing)
- CCL4 (C-C motif chemokine ligand 4)
- LY86 (lymphocyte antigen 86)
- FOLR2 (folate receptor beta)
- GBP1 (guanylate binding protein 1)
- IL1R2 (interleukin 1 receptor type 2)
- MCHR1 (melanin concentrating hormone receptor 1)
- TSPAN2 (tetraspanin 2)
- MAP3K7CL (MAP3K7 C-terminal like)
- TSLP (thymic stromal lymphopoietin)
- ALOX5AP (arachidonate 5-lipoxygenase activating protein)
- TFPI2 (tissue factor pathway inhibitor 2)
- ESM1 (endothelial cell specific molecule 1)
- FCGR3B (Fc gamma receptor IIIb)
- MPEG1 (macrophage expressed 1)
- SCAMP5 (secretory carrier membrane protein 5)
- CCL4L2 (C-C motif chemokine ligand 4 like 2)
- FCMR (Fc mu receptor)
- FST (follistatin)
- SPRR3 (small proline rich protein 3)
- LCN2 (lipocalin 2)
- CSF2 (colony stimulating factor 2)
- CITED4 (Cbp/p300 interacting transactivator with ED-rich tail 4)
- GJB2 (gap junction protein beta 2)
- REC8 (REC8 meiotic cohesin complex component)
- LTF (lactotransferrin)
- MPZL2 (myelin protein zero like 2)
- UCP2 (uncoupling protein 2)
- ABI3 (ABI family member 3)
- SERPINB7 (serpin family B member 7)
- TCEAL5 (transcription elongation factor A like 5)
- MYOZ2 (myozenin 2)
- TNFAIP6 (TNF alpha induced protein 6)
- MS4A4A (membrane spanning 4-domains A4A)
- MS4A4E (membrane spanning 4-domains A4E)
- CD177 (CD177 molecule)
- ACOD1 (aconitate decarboxylase 1)
- SERPINB2 (serpin family B member 2)
- F2RL3 (F2R like thrombin or trypsin receptor 3)
- GPR4 (G protein-coupled receptor 4)
- MX2 (MX dynamin like GTPase 2)
- FCGR3A (Fc gamma receptor IIIa)
- S100A16 (S100 calcium binding protein A16)
- STC1 (stanniocalcin 1)
- EMP3 (epithelial membrane protein 3 (MAM blood group))
- IL3RA (interleukin 3 receptor subunit alpha)
- NNAT (neuronatin)
- SH2D2A (SH2 domain containing 2A)
- HAS1 (hyaluronan synthase 1)
- IGSF6 (immunoglobulin superfamily member 6)
- MMP19 (matrix metallopeptidase 19)
- C5AR2 (complement C5a receptor 2)
- WNT9A (Wnt family member 9A)
- DKK1 (dickkopf Wnt signaling pathway inhibitor 1)
- IL2RG (interleukin 2 receptor subunit gamma)
- ITGB3 (integrin subunit beta 3)
- TNFRSF11B (TNF receptor superfamily member 11b)
- ODAPH (odontogenesis associated phosphoprotein)
- CCL2 (C-C motif chemokine ligand 2)
- LILRA5 (leukocyte immunoglobulin like receptor A5)
- SDSL (serine dehydratase like)
- STEAP4 (STEAP4 metalloreductase)
- CYP1A1 (cytochrome P450 family 1 subfamily A member 1)
- IL24 (interleukin 24)
- CXCL11 (C-X-C motif chemokine ligand 11)
- TCEAL3 (transcription elongation factor A like 3)
- PLEKHG2 (pleckstrin homology and RhoGEF domain containing G2)
- C3AR1 (complement C3a receptor 1)
- CYTL1 (cytokine like 1)
- MX1 (MX dynamin like GTPase 1)
- SH2D5 (SH2 domain containing 5)
- HBG1 (hemoglobin subunit gamma 1)
- PRSS23 (serine protease 23)
- BAALC (BAALC binder of MAP3K1 and KLF4)
- NDRG4 (NDRG family member 4)
